# Acetaldehyde

Organism: Homo sapiens
Source: Harmonizome dataset HMDB Metabolites of Enzymes
Set type: metabolite
Association: protein-metabolite associations by manual literature curation
Measurement: association by literature curation

The aldehyde formed from acetic acid by reduction of the carboxy group. It is the most abundant carcinogen in tobacco smoke. (Chemical Entities of Biological Interest Ontology, CHEBI_15343)

Genes (20):
ADH1A ADH1B ADH1C ADH4 ADH5 ADH6 ADH7 AKR1A1 ALDH1A3 ALDH1B1 ALDH2 ALDH3A1 ALDH3A2 ALDH3B1 ALDH3B2 ALDH7A1 ALDH9A1 DERA ETNPPL PTS

Link: http://www.hmdb.ca/metabolites/HMDB00990
